# Chronic active hepatitis

Organism: Homo sapiens
Source: DisGeNET, curated associations
Class: Disease or Syndrome

Associated genes (22):
- IFNA2 (interferon alpha 2): score 0.32; CTD; 1 papers
- CP (ceruloplasmin): score 0.31; CTD; 1 papers
- HGF (hepatocyte growth factor): score 0.31; CTD; 1 papers
- ACTA2 (actin alpha 2, smooth muscle): score 0.30; CTD; 1 papers
- ATOX1 (antioxidant 1 copper chaperone): score 0.30; CTD; 1 papers
- ATP7A (ATPase copper transporting alpha): score 0.30; CTD; 1 papers
- CASP3 (caspase 3): score 0.30; CTD; 1 papers
- CAT (catalase): score 0.30; CTD; 1 papers
- GPX1 (glutathione peroxidase 1): score 0.30; CTD; 1 papers
- KRT7 (keratin 7): score 0.30; CTD; 1 papers
- KRT19 (keratin 19): score 0.30; CTD; 1 papers
- SMAD2 (SMAD family member 2): score 0.30; CTD; 1 papers
- MET (MET proto-oncogene, receptor tyrosine kinase): score 0.30; CTD; 1 papers
- MKI67 (marker of proliferation Ki-67): score 0.30; CTD; 1 papers
- MT1A (metallothionein 1A): score 0.30; CTD; 1 papers
- SOD1 (superoxide dismutase 1): score 0.30; CTD; 1 papers
- STAT3 (signal transducer and activator of transcription 3): score 0.30; CTD; 1 papers
- TGFB1 (transforming growth factor beta 1): score 0.30; CTD; 1 papers
- CCS (copper chaperone for superoxide dismutase): score 0.30; CTD; 1 papers
- COX17 (cytochrome c oxidase copper chaperone COX17): score 0.30; CTD; 1 papers
- GNMT (glycine N-methyltransferase): score 0.30; CTD; 1 papers
- COMMD1 (copper metabolism domain containing 1): score 0.30; CTD; 2 papers

UMLS: C0520463
